mRNA catabolic process
Arabidopsis thaliana, Gene Ontology annotations

The chemical reactions and pathways resulting in the breakdown of mRNA, messenger RNA, which is responsible for carrying the coded genetic 'message', transcribed from DNA, to sites of protein assembly at the ribosomes.

Identifier: GO:0006402
Synonyms: mRNA breakdown; mRNA catabolism; mRNA degradation
Parent terms: is a RNA catabolic process; is a negative regulation of gene expression; is a mRNA metabolic process
Child terms with annotated genes: nuclear-transcribed mRNA catabolic process (74); mitochondrial mRNA catabolic process (2); polyuridylation-dependent mRNA catabolic process (4)
Aspect: biological process
Evidence codes: IBA biological aspect of ancestor; IDA direct assay; IEA electronic annotation; IGI genetic interaction; IMP mutant phenotype; ISS sequence or structural similarity

Genes annotated directly (14):
- AT1G03457 (RNA-binding (RRM/RBD/RNP motifs) family protein): involved in, IDA PMID:23437850; IEA
- AT1G14710 (hydroxyproline-rich glycoprotein family protein): involved in, IEA; IBA
- AT2G17970 (2-oxoglutarate (2OG) and Fe(II)-dependent oxygenase superfamily protein): involved in, IMP PMID:28923956; IEA; IBA
- AT2G48080 (oxidoreductase, 2OG-Fe(II) oxygenase family protein): involved in, IEA; IBA
- AT4G02940 (oxidoreductase, 2OG-Fe(II) oxygenase family protein): acts upstream of or within, IMP PMID:29180595 | involved in, IEA; IBA
- DCP2 (decapping 2): acts upstream of or within, IMP PMID:17513503 | involved in, IEA
- ECT1 (evolutionarily conserved C-terminal region 1): involved in, IMP PMID:38041863
- LARP1a (LA RNA-binding protein): involved in, IMP PMID:24332370
- RBP-DR1 (RNA-binding protein-defense related 1): involved in, IDA PMID:23437850; IEA
- Tudor1 (TUDOR-SN protein 1): acts upstream of or within, IGI with Tudor2 PMID:25736060 | involved in, IGI with Tudor1 PMID:25736060; IMP PMID:26237081; IBA; IEA
- Tudor2 (TUDOR-SN protein 2): acts upstream of or within, IGI with Tudor1 PMID:25736060 | involved in, IMP PMID:26237081; IBA; IEA
- VCR (varicose-like protein): involved in, ISS
- VCS (Transducin/WD40 repeat-like superfamily protein): acts upstream of or within, IMP PMID:17513503
- XRN4 (exoribonuclease 4): involved in, IMP PMID:24332370

Genes annotated directly: involved in, IBA (12):
- AT1G02270 (Calcium-binding endonuclease/exonuclease/phosphatase family)
- AT1G31500 (DNAse I-like superfamily protein)
- AT1G31530 (DNAse I-like superfamily protein)
- AT1G73875 (DNAse I-like superfamily protein)
- AT1G77680 (Ribonuclease II/R family protein)
- AT2G02410 (yacP-like NYN domain protein)
- AT3G18500 (DNAse I-like superfamily protein)
- AT3G20390 (endoribonuclease L-PSP family protein)
- AT3G58560 (DNAse I-like superfamily protein)
- AT3G58580 (DNAse I-like superfamily protein)
- AT5G11350 (DNAse I-like superfamily protein)
- EMB2730 (Ribonuclease II/R family protein)

Genes annotated directly: involved in, IEA (8):
AT1G48980, AT2G32550, AT3G20800, AT3G46960, AT4G36090, AT5G12980, AT5G14580, RIF10

Further genes annotated to more specific terms (68):
AT2G32415, PAB5, UPF3, EMB2816, RRP4, LSM1A, AT1G27820, AT3G22270, AT1G79090, DCP5, AT1G28260, emb1644, LSM1B, AT4G17620, AT1G06450, AT1G27890, RRP41, CAF1b, LSM3B, AT4G14990, LSM6A, DCP5-L, AT3G45760, AT5G37160, AT1G60080,
AT1G76630, LSM3A, AT3G58390, EMB2763, CER7, AT4G02715, SMG7, RRP41L, SAD1, AT3G44240, RRP45a, ELF9, AT1G07705, AT4G30900, LSM2, AT5G60170, AT1G54440, AT1G74870, AT5G35910, HESO1, LSM6B, VIP2, CAF1a, XRN2, AT3G45630,
AT1G80780, AT2G39260, MAGO, PEL1, AT2G07110, CBP20, DCP1, LBA1, AT5G62910, AT1G61470, AT2G45620, AT1G15920, ABH1, AT1G02080, AT3G46210, XRN3, AT5G10960, AT2G32070
